Organism: Canis lupus familiaris
Source: Gene Ontology annotations
Aspect: biological process
Evidence codes: IEA electronic annotation

Genes annotated directly (1):
- FOXB1 (forkhead box B1): involved in, IEA

GO term: mammillothalamic axonal tract development
The progression of the mammillothalamic axonal tract, from its formation to the mature structure. The mammillothalamic tract is the collection of axons that connects the two major subdivisions of the diencephalon (hypothalamus and thalamus) and closes the diencephalic circuit.
Identifier: GO:0061374
Parent terms: is a animal gross anatomical part developmental process; part of mammillary axonal complex development
